# histone H4K16 acetyltransferase activity

Organism: Bos taurus
Source: Gene Ontology annotations
Aspect: molecular function
Evidence codes: IBA biological aspect of ancestor; IEA electronic annotation; ISS sequence or structural similarity

Catalysis of the reaction: acetyl-CoA + histone H4 L-lysine (position 16) = CoA + histone H4 N6-acetyl-L-lysine (position 16). This reaction represents the addition of an acetyl group to the lysine at position 16 of histone H4.

Genes annotated directly (4):
- ING3 (inhibitor of growth family member 3): enables, IEA
- KAT5 (lysine acetyltransferase 5): enables, IEA
- KAT6A (lysine acetyltransferase 6A): enables, IEA
- KAT8 (lysine acetyltransferase 8): enables, IBA; IEA

Shown not to apply (2):
- ING4 (inhibitor of growth family member 4): contributes to, ISS
- JADE1 (jade family PHD finger 1): contributes to, ISS

Identifier: GO:0046972
Synonyms: histone acetylase activity (H4-K16 specific); histone acetyltransferase activity (H4-K16 specific); histone lysine acetyltransferase activity (H4-K16 specific)
Parent terms: is a histone H4 acetyltransferase activity
